# Duhring Brocq disease

Organism: Homo sapiens
Source: Enrichr library Rare Diseases AutoRIF ARCHS4 Predictions
Set type: genes associated with a disease
Resource: https://amp.pharm.mssm.edu/geneshot/

Genes (200):
MYO1F, WAS, CTSZ, FURIN, NFAM1, GBP2, NOD2, ARHGAP45, CORO1A, CCR5, TLR8, CTSH, CYBA, TGFB1, WDR81, ITGAX, H6PD, NCF2, PNPLA6, FMNL1, IL4R, RAB5C, TRIM25, NINJ1, ACSL1,
PPM1M, HLA-B, NADK, SPI1, TCIRG1, FBRS, ARHGAP30, CSK, CCR1, TAP1, MAN2B1, EFHD2, STK40, KCNQ1, AOAH, RPS6KA1, ZDHHC18, LYN, CEBPB, ABTB1, WIPF1, ARHGAP4, C1RL, IL13RA1, TLR2,
TOM1, EHD1, STAT3, ARHGEF2, TYK2, MAPKAPK2, GMIP, HLA-E, MGAT1, GRN, HELZ2, ABCD1, PLCB2, TNFAIP2, SMAP2, BCL3, NUCB1, LILRB2, VASP, OGFR, MAP3K11, CD4, ITM2B, UNC93B1, C2,
PPP1R18, MYD88, PPARD, OAS1, VSIR, SUN2, NFKB2, PRKCD, ARSA, CSF2RB, MAPK13, STX11, MINK1, FCGRT, ARHGAP27, RAB43, ZDHHC5, APOL6, PILRA, LRP10, LRCH4, LSP1, PARP12, CHST15, EHBP1L1,
FOSL2, IRF9, CTSS, CTDSP1, CHMP4B, RIPK1, SHFL, KHNYN, LRG1, LAPTM5, PARP10, OSCAR, CD53, LILRB3, SLC15A3, SIGLEC1, GPSM3, RNF19B, TRAPPC14, TNFRSF14, SIGLEC9, RAB35, RASSF5, LITAF, CYTH4,
THEMIS2, GAA, NCF1, RAPGEF1, ADGRE5, TBC1D2B, SIRPA, TMEM127, ANXA11, SH3BP1, TMBIM1, RELB, TYMP, MX2, NLRC5, ISY1-RAB43, SLC38A10, RHOG, MYO9B, CYTH1, AQP9, GAK, DHX58, ARAP1, LAMP1,
LCP1, MVP, TGOLN2, STXBP2, NBEAL2, TICAM1, TFE3, IL10RA, HLA-C, LGALS9, KLF13, ELF4, ELL, NCF1B, DNM2, TLN1, ARRB2, SBNO2, GNAI2, ZYX, RIN3, ZC3H12A, HLA-A, IGF2R, PLEKHO2,
HCLS1, SDF4, STAT6, TNFRSF1B, IL17RA, SQOR, IRF1, APOBR, HCK, ARHGEF1, EML3, IL6R, PTPN6, SECTM1, TNIP1, TEP1, RXRA, BCL6, ADAM8, AP5B1, IFNGR2, TNFRSF1A, PIK3R5, GRK2, GRINA
